Gene set: Erythroid Hyperplasia
Species: Homo sapiens
Database: Harmonizome dataset DisGeNET Gene-Disease Associations
Description: Increased count of erythroid precursor cells, that is, erythroid lineage cells in the bone marrow. (Human Phenotype Ontology, HP_0012132)
Link: https://www.disgenet.org/browser/0/1/0/C0014800
Set type: disease
Association: gene-disease associations curated from genetic association studies
Measurement: genetic association by data aggregation from genome-wide association and other genetic association studies

Genes (19):
- CDAN1 (codanin 1)
- TFR2 (transferrin receptor 2)
- ERBB3 (erb-b2 receptor tyrosine kinase 3)
- HAMP (hepcidin antimicrobial peptide)
- ERFE (erythroferrone)
- GH1 (growth hormone 1)
- HBA1 (hemoglobin subunit alpha 1)
- PUS1 (pseudouridine synthase 1)
- CD177 (CD177 molecule)
- HBA2 (hemoglobin subunit alpha 2)
- IGF1 (insulin like growth factor 1)
- GLRX5 (glutaredoxin 5)
- ENTPD1 (ectonucleoside triphosphate diphosphohydrolase 1)
- ERVW-1 (endogenous retrovirus group W member 1, envelope)
- JAK2 (Janus kinase 2)
- CDIN1 (CDAN1 interacting nuclease 1)
- KLF1 (KLF transcription factor 1)
- PGF (placental growth factor)
- EPO (erythropoietin)
